cAMP-dependent protein kinase regulator activity
Dictyostelium discoideum, Gene Ontology annotations

Modulation of the activity of the enzyme cAMP-dependent protein kinase.

Identifier: GO:0008603
Synonyms: 3',5' cAMP-dependent protein kinase regulator activity; 3',5'-cAMP-dependent protein kinase regulator activity; adenosine 3',5'-cyclophosphate-dependent protein kinase regulator activity; cyclic AMP-dependent protein kinase regulator activity
Parent terms: is a protein kinase regulator activity
Child terms with annotated genes: cAMP-dependent protein kinase inhibitor activity (3)
Aspect: molecular function
Evidence codes: IDA direct assay; IEA electronic annotation; IGI genetic interaction; IMP mutant phenotype

Genes annotated directly (5):
- psrA (protein phosphatase 2A regulatory subunit): enables, IDA (has input pkgB; has input pkbA) PMID:26424797
- adcB (C2 calcium-dependent membrane targeting domain-containing protein): enables, IGI with adcC (has input erkB) PMID:25143405; IEA
- pkaR (protein kinase A regulatory subunit): enables, IMP PMID:1312226; IMP (has input pkaC) PMID:1728597; IDA (regulates culmination involved in sorocarp development) PMID:26485773; IEA
- adcC (C2 calcium-dependent membrane targeting domain-containing protein): enables, IGI with adcB (has input erkB) PMID:25143405; IEA
- gpaC (G-protein subunit alpha 3): enables, IMP PMID:12392578

Further genes annotated to more specific terms (2):
- pdeD (beta-lactamase domain-containing protein)
- pdeE (beta-lactamase domain-containing protein)
